Disease: thiamine-responsive megaloblastic anemia syndrome
Species: Homo sapiens
Database: Rat Genome Database disease ontology annotations
Description: A syndrome that is characterized by megaloblastic anemia, non-type I diabetes mellitus, and sensorineural deafness where the anemia and sometimes diabetes is repsonsive to high doses of thiamine, and that has material basis in homozygous mutation in the solute carrier family 19 member 2 (SLC19A2) gene on chromosome 1q24.
Identifier: DOID:0090117
Synonyms: Abboud syndrome; Rogers syndrome; SLC19A2-RELATED CONDITION; thiamine metabolism dysfunction syndrome 1; thiamine metabolism dysfunction syndrome 1 (megaloblastic anemia, diabetes mellitus, and deafness type); thiamine-responsive anaemia syndrome
Parent terms: is a autosomal recessive disease; is a thiamine deficiency disease; is a sensorineural hearing loss; is a megaloblastic anemia; is a syndrome; is a diabetes mellitus
Evidence codes: EXP inferred from experiment; IAGP association of genotype and phenotype; ISS sequence or structural similarity

Genes annotated directly (1):
- SLC19A2 (solute carrier family 19 member 2): EXP from CTD; IAGP from ClinVar; IAGP from OMIM; 8 more
